Organism: Homo sapiens
Source: ChEA3 tissue library, heart
Content: genes co-expressed with the factor in samples of this tissue

Co-expressed genes (300):
ADAMTS16, TDRD5, KLHDC7A, KCNG3, TFCP2L1, DCAF12L1, SLC12A1, CLDN8, PAX2, SLC5A8, PKHD1, PCDH15, HOXD10, CALB1, DACH2, ELF5, FUT9, CCDC198, VASH2, ATP6V0A4, CDH7, PTPRO, TSBP1, SLC34A1, HOXB9,
RP11-577N1.2, SCNN1G, HOXD9, PIM2, HOXD4, DNMT3B, RPL35AP31, FAT2, KCNJ16, HES3, RP11-92C4.4, HMGA1P6, KCNJ1, CASR, MAGEA4, RXFP2, SYN3, RPL21P109, RPS4XP10, RP11-429H5.1, LRRIQ1, RP11-249C24.12, AC114755.4, DAZL, RP13-644M16.5,
SLC17A1, FAM120A2P, RP11-804H8.5, BHLHE23, RP3-406A7.1, PNMA5, ADGRG2, RP11-369G6.2, RP11-204K16.1, AC006445.6, RP11-388B24.4, ACTL6B, RPSAP25, RP11-109P14.8, RP11-347C18.1, CAMKV, RP11-829H16.2, AC104076.2, RPS15AP25, RP5-862P8.2, BTNL2, RP11-640N20.6, DPPA5, RP11-313E4.1, RP11-416L21.2,
RPL18P13, EGR4, KRT8P5, SLC13A1, SIM1, AF131215.1, ECEL1P1, EEF1A1P27, BMP3, RP11-481K9.4, RP11-543E8.2, AC108039.1, RP11-307I14.2, CTD-2061E19.1, RP11-389O22.4, GLDC, RP11-229A12.2, RPSAP28, HHLA1, RPL36AP6, CTB-85P21.1, UGT8, RP11-28P17.3, RP4-570O12.2, CTD-2537I9.19,
RPL7P5, CRYGEP, POTEKP, RP11-490K7.1, RP11-759L5.2, RP11-214N15.5, CLIC1P1, ALPG, PCSK9, PABPC1L2B, PHC1, RPL7AP38, COX5BP1, CRIPTO, FBXL21P, RPS8P3, NKAIN3, ALDOAP2, RP11-305L7.5, SOX2, ARMC3, RP5-837J1.1, RPS17P2, RP11-329A14.2, RPS4XP21,
RPS23P7, CLDN16, AC068137.13, RP11-277E18.2, C13orf42, ASS1P6, USP44, RP11-166J22.1, RP11-126D17.1, HRH3, DPPA2, AXDND1, MEF2B, AC005588.2, CD24, FA2H, RPL4P3, ZDHHC22, RPL21P6, RPL17P51, KCNJ15, TMEM72, CNMD, AC016577.1, AC006539.2,
RPS15AP9, EIF4A1P6, BTF3P9, HAO2, RP1-182O16.1, RP11-261B23.2, AC092569.2, KLF18, CARMIL3, RP11-267D19.2, ZNF398, KIF5A, LEFTY1, FAM220CP, RPSAP23, DPP6, ECEL1, RPL10L, EIF1P7, RP3-406A7.3, CA10, CRIPTO3, RP11-440K22.1, MEIOB, UCMA,
DCHS2, ERAS, EEF1A1P15, NPM1P50, SCGB3A2, NANOGP2, NANOGP8, RP11-543B16.2, LHFPL4, LRRK1, CYP2A13, PDZD4, RP11-538P18.1, VAV3, RP11-343B5.1, RPL34P33, MAD2L2, RPL10P1, RP4-803A2.1, ZSCAN10, RP11-451J24.1, DMRTB1, ATP5F1BP1, BTF3P7, PRR13P4,
RP11-344H11.5, GABRQ, HOXD3, AC099535.4, RPL12P21, GUCA1A, FTH1P5, RP11-547M24.1, PIK3C2G, CHRNA7, RP11-240B13.2, UTF1, CDH16, CFAP43, ATP5MC2P1, SYT6, HNF4G, HTR6, VN1R51P, MFSD6L, RP3-486I3.4, RPSAP11, AC009413.2, RP11-672L10.5, RP5-1155K23.4,
AC005229.5, RP6-29D12.3, FGF19, NOTCH2, PMAIP1, ACTG1P21, UBBP1, OLFM3, HINT1P2, CRYGD, NMU, MT1G, RPLP1P11, ZNF663P, PKMP2, TMEM132D, LARGE2, POU5F1, L1TD1, CYP2S1, TMEM125, DYNLL1P3, SPAG17, RPL29P24, HTR1D,
RP11-553L6.3, RP11-85G20.2, RP1-146I3.1, SALL2, SLC25A3P1, EEF1A1P17, JPH4, CLEC18B, TUBB8P7, TERF1, RP11-356M20.1, ASS1P5, PKMP4, POU3F3, RPS7P6, NLRP7, CTC-458A3.1, CLN8, PTMA, SULT1C3, PAX8, HTR3A, DNAH7, FRAT2, ZDHHC19,
NUP58P1, RP11-147K6.2, CTC-398G3.2, TERT, RP11-641C17.1, CCDC172, LHFPL3, CBLC, PEBP1P2, PGAM1P2, C2CD4C, LRGUK, FMN1, ALDOAP1, CARMIL2, CHRNA4, NR1I2, ZNF589, SHISA7, ETV4, KLK13, RP11-77P16.1, ROBO2, AC007326.1, FXYD7

Transcription factor: POU3F4 (POU class 3 homeobox 4)
